Organism: Macaca mulatta
Source: Gene Ontology annotations
Aspect: biological process
Evidence codes: IBA biological aspect of ancestor; IEA electronic annotation

Genes annotated directly (2):
- BFSP1 (beaded filament structural protein 1): involved in, IBA
- TMOD1 (tropomodulin 1): involved in, IEA

Further genes annotated to more specific terms (4):
ATF4, PROX1, PROX2, EPHA2

GO term: lens fiber cell development
The process whose specific outcome is the progression of a lens fiber cell over time, from its formation to the mature structure. Cell development does not include the steps involved in committing a cell to a lens fiber cell fate. A lens fiber cell is any of the elongated, tightly packed cells that make up the bulk of the mature lens in a camera-type eye.
Identifier: GO:0070307
Synonyms: lens fibre cell development
Parent terms: is a epithelial cell development; part of lens fiber cell differentiation
Child terms with annotated genes: lens fiber cell morphogenesis (4)
